Set: sos1
Species: Homo sapiens
Database: Harmonizome dataset GeneRIF Biological Term Annotations
Description: son of sevenless homolog 1 (Drosophila). This gene encodes a protein that is a guanine nucleotide exchange factor for RAS proteins, membrane proteins that bind guanine nucleotides and participate in signal transduction pathways. GTP binding activates and GTP hydrolysis inactivates RAS proteins. The product of this gene may regulate RAS proteins by facilitating the exchange of GTP for GDP. Mutations in this gene are associated with gingival fibromatosis 1 and Noonan syndrome type 4. [provided by RefSeq, Jul 2008] (NCBI Entrez Gene Database, 6654)
Set type: biological term
Association: gene-biological term associations from literature-supported statements describing functions of genes
Measurement: association by literature curation

Genes (9):
- GAB1 (GRB2 associated binding protein 1)
- MIR124-1 (microRNA 124-1)
- GRB2 (growth factor receptor bound protein 2)
- MIR122 (microRNA 122)
- EGFR (epidermal growth factor receptor)
- CRK (CRK proto-oncogene, adaptor protein)
- PTPN11 (protein tyrosine phosphatase non-receptor type 11)
- LAT (linker for activation of T cells)
- SOS1 (SOS Ras/Rac guanine nucleotide exchange factor 1)
